MCM
Homo sapiens, Enrichr library Pfam Domains 2019

Set type: genes whose proteins contain a domain or belong to a family
Resource: https://pfam.xfam.org/

Genes (9):
- MCM2 (minichromosome maintenance complex component 2)
- MCM3 (minichromosome maintenance complex component 3)
- MCM4 (minichromosome maintenance complex component 4)
- MCM5 (minichromosome maintenance complex component 5)
- MCM6 (minichromosome maintenance complex component 6)
- MCM7 (minichromosome maintenance complex component 7)
- MCM8 (minichromosome maintenance 8 homologous recombination repair factor)
- MCM9 (minichromosome maintenance 9 homologous recombination repair factor)
- MCMDC2 (minichromosome maintenance domain containing 2)
